Set: phosphoryl
Species: Homo sapiens
Database: Harmonizome dataset GeneRIF Biological Term Annotations
Set type: biological term
Association: gene-biological term associations from literature-supported statements describing functions of genes
Measurement: association by literature curation

Genes (13):
SRC, SRXN1, APEX1, PCK1, CSK, ROCK1, IRAK4, SLBP, CDK5, PPIP5K2, S100A11, PAK2, TNF
